Organism: Mus musculus
Source: RegNetwork

Targets (158):
Ahctf1, Anln, Arhgef39, Arl3, Asf1b, Aspm, Atad2, Aunip, Aurka, Aurkb, B9d2, Birc5, Bora, Brip1, Bub1b, Bub3, Calm2, Capn6, Ccna2, Ccnb1, Cdc16, Cdc20, Cdc25c, Cdca2, Cdca5,
Cdca7, Cdk1, Cdkn3, Cdt1, Cenpa, Cenpc1, Cenpe, Cenph, Cenpi, Cenpk, Cenpl, Cenpm, Cenpn, Cenpo, Cenpp, Cenps, Cenpt, Cenpu, Cep55, Chek1, Chtf18, Ckap2, Ckap2l, Clasp1, Clasp2,
Clip1, Clspn, Depdc1a, Depdc1b, Dlgap5, Eme1, Esco2, Espl1, Exo1, Fbxo5, Fignl1, Foxm1, Gins1, Hdac3, Iqcb1, Itgb3bp, Kif11, Kif15, Kif18a, Kif18b, Kif20b, Kif22, Kif23, Kif2a, Kif2b,
Kif2c, Kif4, Klhl21, Knl1, Lig1, Lrr1, Mad1l1, Mapre1, Mcm2, Mcm3, Mcm4, Mcm6, Mcm7, Melk, Mis12, Mki67, Ncapg, Ncapg2, Ncaph, Ndc80, Nde1, Ndel1, Neil2, Neil3, Nsl1,
Nudc, Nup107, Nup133, Nup160, Nup37, Nup43, Nup85, Nusap1, Pafah1b1, Parpbp, Pbk, Pclaf, Pimreg, Plk1, Plk4, Pmf1, Polb, Pold1, Prim1, Racgap1, Rad54b, Rad54l, Ranbp2, Rangap1, Rcc2,
Rrm1, Rrm2, Sec13, Seh1l, Septin2, Sgo1, Sgo2a, Shcbp1, Ska1, Ska3, Smc4, Spag5, Spc24, Spc25, Spdl1, Stil, Taok1, Tbl1xr1, Timeless, Tk1, Top2a, Tpx2, Trip13, Troap, Ttk,
Tubg1, Tubg2, Tubgcp3, Tyms, Ube2c, Uhrf1, Zw10, Zwilch

Regulator: Kntc1 (kinetochore associated 1)
